# DEAF1 (DEAF1 transcription factor)

Organism: Homo sapiens
Source: ChEA3, ARCHS4 co-expression library
Content: the 300 genes whose expression follows the factor's most closely across public RNA-seq samples

Co-expressed genes (300):
SCNN1D, BCORL1, HMGB1P10, ATP6V1G2, NDRG4, STMN3, JPH3, BRSK1, MGAT5B, MAPK8IP1, SNPH, NRXN2, PSD, GNAO1, PALM, SYNGR1, CALM3, GDI1, KIF1A, LMTK3, NCS1, ADGRL1, SYN1, DLG4, PACSIN1,
KCNQ2, CA11, RIMS3, RAB6B, SNCB, H2AZ2, ADGRB2, SLC25A22, PHYHIP, PRKAR1B, DNM1, CLIP3, FAIM2, SCRT2, SV2A, SLC25A23, NPTXR, KCNJ9, MAPT, MAPK8IP2, RAB3A, SCAMP5, LRRC4B, THRA, CEND1,
ASPNAT, NYAP1, PDXP, MAPK8IP3, TPPP, GABBR1, ATP1A3, KIF5A, BRSK2, GRIN1, TMEM59L, CPLX1, NCDN, JPH4, STX1B, NAP1L2, RUNDC3A, PDZD4, SEPTIN5, MAP3K10, TMEM151B, KCNJ4, CPLX2, DIRAS1, CLSTN1,
DDN, PPFIA3, LRP3, RIMS4, SLC17A7, FBXL16, MTSS2, VAMP2, BTBD2, CAMK2A, PNMA8B, FAM131B, CLSTN3, KLC2, B3GAT1, IQSEC3, STXBP1, SEPTIN3, LYNX1, APBB1, ATP13A2, SLC22A17, MTURN, PPP2R2C, HCN2,
HPCAL4, PODXL2, ACAP3, KIF26B, PIANP, B4GALNT4, GIT1, FAM163B, KNDC1, SLC8A2, UNC5A, KIF3C, CADM3, LGI3, SYP, ZNF358, APLP1, NGEF, MAPRE3, EPB41L1, NSMF, PRRT2, DGKZ, AGAP2, CASKIN1,
CTXN1, GDF1, PIP5K1C, SLC6A17, SBF1, CNTNAP1, PHF24, DUSP8, REEP2, PTPN5, ABCA2, GABRD, TTBK1, FAM219A, CACNG7, CRTC1, FBXL19, OLFM1, EVI5L, SULT4A1, SPTBN2, LINGO1, ADGRB1, NLGN2, ARHGEF25,
H3P6, SLC12A5, MAP1A, ABHD8, CAMK2B, STMN4, ARVCF, RNF187, FBXO41, ADAM11, TFAP2E, TNK2, SMIM10L2A, KIFC2, NDRG2, MLLT10, PAQR6, NRGN, CCDC106, CDK5R2, MGAT3, TAFA5, TUBB4A, ARHGEF4, MEGF8,
IQSEC2, FAM171A2, PKD1, CLIP2, NSG2, CELF3, SHISAL1, BSN, SYNGR3, ATN1, IGSF8, DCTN1, PI4KA, TLE5, PLEKHB1, ARHGDIG, SEZ6L2, RPH3A, TOLLIP, DNAJB2, OLFM2, CADM4, ADCY1, ADORA1, SAMD14,
ATP6V0E2, KCNN1, HHIPL1, UNC13A, AGAP3, LRTM2, PPP2R5B, ARNT2, SRCIN1, SYNGAP1, GNB1, ENHO, SYN2, RAB11FIP3, B4GAT1, CHRM1, ENO2, PTOV1, RAP1GAP, KLHDC3, ASPHD1, TMEM151A, HRH3, TOM1L2, TTC9B,
KIAA0513, GRIK5, AGAP1, PPFIA4, CAMKK2, TNPO2, LMTK1, ZNF653, RNF208, KCTD17, MLLT1, ITPK1, FNDC11, PPP1R3F, KCNH3, SPTBN4, PRKCG, DLGAP3, TMEM130, NELFB, NAPB, HAPLN4, CDIP1, HPCA, APC2,
CHST1, IRF2BP1, PLPPR2, CKB, ATP6V0C, GAS7, PACS2, ATP2B3, SCN2B, CDH22, GSK3A, NEURL4, RPS2, IDS, PAK6, CTNND2, SMIM10L2B, APBA2, CAMKK1, PLEKHM2, UBE2M, SGSM2, DVL1, ABR, RBFOX1,
MARK4, KBTBD11, VSTM2L, ITM2C, PIK3R2, ELFN1, GPR162, CSPG5, KCNT1, LY6H, THOP1, RAPGEF4, SYT11, NRSN2, RNF220, MAPK11, PNCK, GALNT17, APBA1, KCNAB2, MAZ, EMID1, PRR36, RAC3, GPRIN1
